Organism: Homo sapiens
Source: miRecords validated targets

Validated targets (3):
- RPTOR (regulatory associated protein of MTOR complex 1): PMID 20484036
- IGF-IR: PMID 20484036
- FGFR3 (fibroblast growth factor receptor 3): PMID 19843843

microRNA: hsa-miR-99a
